Organism: Homo sapiens
Source: DSigDB
Evidence: PubChem bioassay activity

Targets (1):
- TDP1 (tyrosyl-DNA phosphodiesterase 1): Potency 18.3564 uM; Potency 23.1093 uM

Compound: AM-92016
